Compound: GSK2292767
Species: Homo sapiens
Database: Probes & Drugs

Targets (8):
- PDXK (pyridoxal kinase): inhibitor; biochemical pActivity 6.11
- PIK3CB (phosphatidylinositol-4,5-bisphosphate 3-kinase catalytic subunit beta): inhibitor; biochemical pActivity 6.48
- PIK3CG (phosphatidylinositol-4,5-bisphosphate 3-kinase catalytic subunit gamma): inhibitor; biochemical pActivity 6.85
- PIK3R2 (phosphoinositide-3-kinase regulatory subunit 2): biochemical pActivity 6.2
- PIK3CD (phosphatidylinositol-4,5-bisphosphate 3-kinase catalytic subunit delta): inhibitor; biochemical pActivity 10.1; cellular pActivity 10.1
- PRKDC (protein kinase, DNA-activated, catalytic subunit): inhibitor; biochemical pActivity 6.29
- PIK3CA (phosphatidylinositol-4,5-bisphosphate 3-kinase catalytic subunit alpha): inhibitor; biochemical pActivity 8.04
- PIK3C3 (phosphatidylinositol 3-kinase catalytic subunit type 3): inhibitor; biochemical pActivity 7.15
